Panc 10.05
Homo sapiens, Enrichr library DepMap WG CRISPR Screens Broad CellLines 2019

Set type: genes whose CRISPR knockout reduces the fitness of a cancer cell line
Resource: https://depmap.org/

Genes (366):
ABCG1, ABRAXAS1, ACACA, ACAD9, ACD, ACTR3, ADAT3, AFDN, AHCYL1, AIP, AK4, AKIRIN1, ANKRD11, ANKRD17, ANKRD54, AP1G2, API5, ARF1, ARF6, ARHGAP29, ARHGEF7, ARMC6, ASF1B, ASH2L, ASPM,
ATMIN, ATP5MGL, ATP5PF, ATXN7L3, B3GNT4, BACC1, BCAR3, BEND3, BPTF, BRAT1, BRD1, BRD2, BRIP1, C10orf95, C17orf58, CABIN1, CARD10, CBLN3, CCDC12, CCDC144NL, CCP110, CDC25B, CDH1, CDH5, CDK12,
CDK13, CDK4, CEP55, CEP68, CEP97, CERS2, CIMAP2, CIT, CKS1B, CLPS, CMIP, CNOT10, COCH, COG6, COL7A1, COX10, COX11, COX4I2, COX8C, CPAP, CPQ, CREBBP, CRK, CSDE1, CSNK2A1,
CTAGE15, CTC1, CTDNEP1, CWC25, DCAF4, DCPS, DENND2C, DIAPH3, DLG4, DLG5, DLGAP3, DMRTA2, DNAJC19, DNM1, DOCK5, DOCK7, DOLPP1, DPH1, DPM3, DPPA2, DTX2, E2F1, EAF1, EFR3A, EHBP1L1,
EIF4ENIF1, ELOVL1, ENSA, EPC2, ESRRA, EXOC2, EXTL2, FERMT1, FGFR1OP2, FLII, FOSL1, FOXD3, FOXL2, FOXRED2, FURIN, GAB1, GGNBP2, GGTLC1, GNB1, GNPNAT1, GOLGA6L10, GPI, GPR137C, GRHL2, GSTM4,
GTF2I, GTF3C3, GZMH, H2AC18, H2BC18, H3-3B, H3-5, H4C12, H4C15, HAPLN2, HEATR4, HIPK1, HMCES, HNRNPA1L2, ICMT, IDH3A, IGF1R, ILK, IMPDH1, INTS12, IRS2, IRX3, ITGA3, ITGAV, ITGB1,
ITGB5, JOSD1, JUNB, KCNA10, KCNA3, KCNJ4, KHDRBS1, KHSRP, KIF20B, KMT2D, KRAS, KRT17, KRTAP4-7, KRTCAP2, LCN10, LCN8, LENG1, LIMS1, LIN52, LIN54, LINC02875, LPAR2, LRRC37A2, LSM10, LST1,
LTB4R2, LUC7L2, MAFF, MAP3K2, MAP3K7, MARK2, MCM10, MCPH1, MCRS1, MDC1, MEAF6, MED24, MED31, MEX3A, MGAT1, MOK, MRPL1, MRPL22, MTRNR2L1, MXRA7, MYCBP, NACC1, NAGLU, NCALD, NDUFB3,
NDUFS1, NEMF, NEUROG3, NGDN, NISCH, NKX2-5, NME2, NME6, NPM3, NSUN4, NUFIP1, NUP50, NUP58, NUPR2, ODR4, OGFOD1, OR4A47, OR5K3, OST4, OVOL2, PABIR1, PALB2, PARD6B, PCM1, PCNT,
PCNX3, PDCD6IP, PDCL, PDS5A, PEX1, PEX26, PEX6, PF4, PFDN4, PGPEP1, PIGS, PIGX, PIK3CA, PKN2, PLA2G12A, PNISR, POLE3, POMP, PPIAL4A, PPP1R14B, PPP6R2, PRAMEF17, PRCC, PRPF39, PRR30,
PRSS50, PTAR1, PTTG1, PXN, PYURF, RAB10, RAB35, RANBP1, RAP2A, RASA4, RASD2, RBIS, RBM12, RBM15, RBM4, RELA, RER1, RFFL, RHEB, RHPN1, RPL22L1, RPL26L1, RPUSD3, RSU1, SAMD4A,
SCAF8, SCYL1, SEMA3F, SEPHS1, SET, SGPP1, SIVA1, SLC16A5, SLC2A1, SLC39A10, SLC3A2, SLIRP, SLX9, SMARCA5, SMG8, SNRPA, SOX10, SOX15, SOX9, SP2, SPTLC2, SPTSSA, SRD5A3, SREK1, STN1,
STRA13, STRN3, STT3A, STUB1, STX4, STXBP3, TAF13, TAF1A, TAF3, TBL1XR1, TBP, TEAD1, TEF, TEPSIN, TFAP4, TFPT, TIPARP, TM2D1, TM2D2, TM2D3, TMEM61, TMEM82, TNFRSF8, TNS3, TOMM70,
TOX4, TPM4, TRAF7, TRIM33, TRIP6, TRMT10C, TRMT61A, TRNAU1AP, TRNP1, TSC22D2, TSSK4, TUBB4B, TUBD1, TULP1, TUSC2, UBE2C, UBE2J2, UBE2S, UCHL5, USP19, VCL, VCPIP1, VPS53, VPS72, VTI1B,
WASF2, WBP1L, WBP4, WDR83, WRAP53, WWTR1, YJEFN3, YME1L1, YPEL1, YWHAZ, ZBTB7A, ZC3H13, ZDHHC22, ZFP36L1, ZFR, ZNF335
